# cyclic pyranopterin monophosphate synthase activity

Organism: Homo sapiens
Source: Gene Ontology annotations
Aspect: molecular function
Evidence codes: EXP inferred from experiment; IBA biological aspect of ancestor; IEA electronic annotation; IGI genetic interaction; IMP mutant phenotype

Catalysis of the reaction: (8S)-3',8-cyclo-7,8-dihydroguanosine 5'-triphosphate = cyclic pyranopterin phosphate + diphosphate.

Genes annotated directly (1):
- MOCS1 (molybdenum cofactor synthesis 1): enables, IMP PMID:15180982; IMP (part of Mo-molybdopterin cofactor biosynthetic process; has input (8S)-3',8-cyclo-7,8-dihydroguanosine 5'-triphosphate(4-); has output precursor Z(1-)) PMID:15180982; EXP PMID:23627491; IGI with UniProtKB:P0A738 PMID:29368224; 2 more

Identifier: GO:0061799
Parent terms: is a phosphorus-oxygen lyase activity
